regulation of cell-cell adhesion
Homo sapiens, miEAA, miRPathDB GO Biological process mature

microRNAs (32):
hsa-let-7g-3p hsa-miR-124-3p hsa-miR-125a-5p hsa-miR-125b-5p hsa-miR-126-3p hsa-miR-135a-5p hsa-miR-138-5p hsa-miR-145-5p hsa-miR-146a-5p hsa-miR-1471 hsa-miR-155-5p hsa-miR-187-3p hsa-miR-199a-5p hsa-miR-200a-3p hsa-miR-200b-3p hsa-miR-200c-3p hsa-miR-203a-3p hsa-miR-21-5p hsa-miR-214-3p hsa-miR-22-3p hsa-miR-224-5p hsa-miR-29a-3p hsa-miR-29b-3p hsa-miR-3191-5p hsa-miR-34a-5p
hsa-miR-34b-5p hsa-miR-4670-5p hsa-miR-495-3p hsa-miR-503-3p hsa-miR-625-3p hsa-miR-6755-3p hsa-miR-9-5p
